Gene set: Akinetic Mutism
Species: Homo sapiens
Database: Harmonizome dataset CTD Gene-Disease Associations
Description: A brain disease characterized by marked reduction of nearly all motor functions including facial expressions, gestures and speech output, but with some degree of alertness. (Human Disease Ontology, DOID_4267)
Link: http://ctdbase.org/detail.go?type=disease&acc=MESH:D000405
Set type: disease
Association: gene-disease associations by manual literature curation
Measurement: association by literature curation

Genes (16):
- TNF (tumor necrosis factor)
- BDNF (brain derived neurotrophic factor)
- EGR1 (early growth response 1)
- INS (insulin)
- TGFB1 (transforming growth factor beta 1)
- MAPK1 (mitogen-activated protein kinase 1)
- CYP3A4 (cytochrome P450 family 3 subfamily A member 4)
- FOS (Fos proto-oncogene, AP-1 transcription factor subunit)
- NOS2 (nitric oxide synthase 2)
- ABCB1 (ATP binding cassette subfamily B member 1)
- DRD2 (dopamine receptor D2)
- ATF3 (activating transcription factor 3)
- GAD1 (glutamate decarboxylase 1)
- VEGFA (vascular endothelial growth factor A)
- FKBP5 (FKBP prolyl isomerase 5)
- MAPK3 (mitogen-activated protein kinase 3)
